GALNT11
Homo sapiens, miEAA, NPInter mature

microRNAs (23):
hsa-miR-1229-3p, hsa-miR-1237-3p, hsa-miR-125a-3p, hsa-miR-132-3p, hsa-miR-1911-3p, hsa-miR-202-3p, hsa-miR-27b-3p, hsa-miR-29a-3p, hsa-miR-29b-2-5p, hsa-miR-29c-3p, hsa-miR-30a-3p, hsa-miR-30b-3p, hsa-miR-30c-1-3p, hsa-miR-30e-3p, hsa-miR-3142, hsa-miR-371a-3p, hsa-miR-412-3p, hsa-miR-483-3p, hsa-miR-494-3p, hsa-miR-499a-3p, hsa-miR-513a-3p, hsa-miR-516b-3p, hsa-miR-646
